Organism: Rattus norvegicus
Source: Rat Genome Database disease ontology annotations
Evidence codes: ISO sequence orthology

Genes annotated directly (1):
- Hs3st6 (heparan sulfate-glucosamine 3-sulfotransferase 6): ISO from ClinVar; ISO from OMIM

Disease: hereditary angioedema 8
A hereditary angioedema that is characterized by recurrent and self-limited episodes of localized edema in various organs, including the face, tongue, larynx, and extremities and that has material basis in heterozygous mutation in the HS3ST6 gene on chromosome 16p13.3.
Identifier: DOID:0061394
Synonyms: HAE8
Parent terms: is a hereditary angioedema
